# late endosome to vacuole transport via multivesicular body sorting pathway

Organism: Xenopus laevis
Source: Gene Ontology annotations
Aspect: biological process
Evidence codes: IEA electronic annotation

The directed movement of substances from endosomes to vacuoles by a pathway in which molecules are sorted into multivesicular bodies, which then fuse with the vacuole.

Genes annotated directly (2):
- vta1.L (vesicle (multivesicular body) trafficking 1 L homeolog): acts upstream of or within, IEA
- vta1.S (vesicle (multivesicular body) trafficking 1 S homeolog): acts upstream of or within, IEA

Identifier: GO:0032511
Synonyms: endosome to vacuole transport via MVB sorting pathway
Parent terms: is a endosome transport via multivesicular body sorting pathway; is a late endosome to vacuole transport
